# Agoraphobia

Organism: Homo sapiens
Source: DisGeNET, all sources
Class: Mental or Behavioral Dysfunction

Score 0.1 to 0.3 (3):
CREBBP, EP300, SGCE

Score below 0.1, mostly text-mined (26):
- ADORA2A (adenosine A2a receptor)
- GAD1 (glutamate decarboxylase 1)
- GLRB (glycine receptor beta)
- HTR1A (5-hydroxytryptamine receptor 1A)
- KRT7 (keratin 7)
- TAL1 (TAL bHLH transcription factor 1, erythroid differentiation factor)
- SCLY (selenocysteine lyase)
- OPN1SW (opsin 1, short wave sensitive)
- BDNF (brain derived neurotrophic factor)
- CRH (corticotropin releasing hormone)
- CRP (C-reactive protein)
- ACE (angiotensin I converting enzyme)
- GRP (gastrin releasing peptide)
- GRPR (gastrin releasing peptide receptor)
- HCRT (hypocretin neuropeptide precursor)
- HCRTR1 (hypocretin receptor 1)
- MAOA (monoamine oxidase A)
- NPY (neuropeptide Y)
- P2RX7 (purinergic receptor P2X 7)
- SLC6A2 (solute carrier family 6 member 2)
- SLC6A4 (solute carrier family 6 member 4)
- CAMKK2 (calcium/calmodulin dependent protein kinase kinase 2)
- TPH2 (tryptophan hydroxylase 2)
- NPSR1 (neuropeptide S receptor 1)
- MIR22 (microRNA 22)
- MIR491 (microRNA 491)

UMLS: C0001818
